microRNA set: Six2
Species: Mus musculus
Database: miEAA, miRTarBase mature

microRNAs (5):
- mmu-miR-142a-5p
- mmu-miR-3062-5p
- mmu-miR-340-5p
- mmu-miR-539-5p
- mmu-miR-741-3p
